Organism: Drosophila melanogaster
Source: Gene Ontology annotations
Aspect: biological process
Evidence codes: IMP mutant phenotype

Genes annotated directly (3):
- mTor (mechanistic Target of rapamycin): involved in, IMP PMID:22678283
- rl (rolled): involved in, IMP PMID:22678283
- S6k (Ribosomal protein S6 kinase): involved in, IMP PMID:22678283

GO term: regulation of response to drug
Any process that modulates the frequency, rate or extent of response to drug.
Identifier: GO:2001023
Parent terms: is a regulation of response to stimulus
Regulates: regulates response to xenobiotic stimulus
